Disease: insulinoma
Species: Drosophila melanogaster
Database: Alliance of Genome Resources disease annotations
Description: A pancreatic cystadenoma that is characterized by the overproduction of insulin.
Identifier: DOID:3892
Synonyms: beta-cell adenoma; beta-cell adenomas; beta-cell tumor; insulinomas; insulinoma tumor suppressor gene locus; insulin-producing tumor of islet cells
Parent terms: is a pancreatic cystadenoma; is a Islet Cell Adenoma
Evidence codes: IEA electronic annotation

Associated genes (7):
- CG7882 (uncharacterized protein): marker via orthology, IEA based on SLC2A2 (Hsa)
- ct (cut): marker via orthology, IEA based on CUX1 (Hsa)
- Fas2 (Fasciclin 2): marker via orthology, IEA based on NCAM1 (Hsa)
- RpS15 (Ribosomal protein S15): marker via orthology, IEA based on Rps15 (Rno)
- sut1 (sugar transporter 1): marker via orthology, IEA based on SLC2A2 (Hsa)
- sut2 (sugar transporter 2): marker via orthology, IEA based on SLC2A2 (Hsa)
- sut3 (sugar transporter 3): marker via orthology, IEA based on SLC2A2 (Hsa)
